# presynapse organization

Organism: Homo sapiens
Source: Harmonizome dataset GO Biological Process Annotations 2023
Set type: biological process
Association: gene-biological process associations from curated gene annotations
Measurement: association by literature curation

Genes (12):
NLGN2 NLGN1 DVL1 WNT5A NLGN4Y NLGN4X WNT7A WNT3A NLGN3 FZD1 C5AR1 PTPRD

Link: http://amigo.geneontology.org/amigo/term/GO_0099172
